Relations of Homo sapiens CAB39 in curated interaction databases, through Pathway Commons

CAB39 interacts with AHCYL2 (IntAct/BioGRID) [PMID 28514442]; AP2B1 (BioGRID) [PMID 26344197]; BBS1 (BioGRID) [PMID 33961781]; BCKDK (IntAct/BioGRID) [PMID 17353931]; C5orf24 (IntAct/BioGRID) [PMID 28514442, 33961781]; CAB39L (IntAct/BioGRID) [PMID 26186194, 28514442, 33961781]; CDK7 (BioGRID) [PMID 36736316]; CEP44 (IntAct/BioGRID) [PMID 32296183]; CFTR (IntAct) [PMID 36012204]; COMTD1 (BioGRID) [PMID 33961781]; CRYZ (BioGRID) [PMID 26344197]; CUL2 (IntAct/BioGRID) [PMID 17353931]; CYP1A1 (IntAct/BioGRID) [PMID 26186194, 28514442]; DCXR (BioGRID) [PMID 26344197]; EBLN2 (IntAct/BioGRID) [PMID 17353931]; EEF1A2 (BioGRID) [PMID 33961781]; FAHD1 (BioGRID) [PMID 26344197]; FGB (IntAct/BioGRID) [PMID 28514442]; FH (BioGRID) [PMID 26344197]; G6PC3 (BioGRID) [PMID 33961781]; GOLGA2 (IntAct/BioGRID) [PMID 32296183]; GTF2E2 (IntAct/BioGRID) [PMID 28514442]; HIBCH (BioGRID) [PMID 26344197]; IDH1 (BioGRID) [PMID 26344197]; INSIG2 (BioGRID) [PMID 32322062].
CAB39 interacts with IPO5 (IntAct/BioGRID) [PMID 23414517]; IQCB1 (IntAct/BioGRID) [PMID 21565611]; MCCD1 (IntAct/BioGRID) [PMID 32296183]; ME3 (BioGRID) [PMID 35831314]; MED7 (IntAct/BioGRID) [PMID 32296183]; MOB4 (IntAct/BioGRID) [PMID 17353931]; OR52B2 (BioGRID) [PMID 33961781]; OTULINL (BioGRID) [PMID 31056421]; OXSR1 (IntAct) [PMID 21423148]; PDCD10 (BioGRID) [PMID 33961781]; PIP4K2A (IntAct/BioGRID) [PMID 28514442, 33961781]; PIP4K2C (BioGRID) [PMID 33961781]; PRKAA1 (HPRD) [PMID 8910387]; PRKN (BioGRID) [PMID 35256949]; PSAT1 (BioGRID) [PMID 26344197]; RACK1 (BioGRID) [PMID 26344197]; RAD51 (IntAct/BioGRID) [PMID 17353931]; RSL1D1 (IntAct/BioGRID) [PMID 23414517]; SF1 (BioGRID) [PMID 26344197]; SHMT2 (IntAct/BioGRID) [PMID 32296183]; SIN3A (BioGRID) [PMID 26344197]; SPRY2 (BioGRID) [PMID 26186194]; STK11 (BIND/IntAct/DIP/BioGRID/HPRD) [PMID 14676191, 14976552, 15561763, 15733851, 19513107, 20562859 and 11 more]; STK24 (IntAct/BioGRID) [PMID 32296183]; STK25 (IntAct/BioGRID) [PMID 21423148, 26186194, 28514442, 33961781].
CAB39 interacts with STK26 (IntAct/DIP) [PMID 21423148, 23434407]; STK39 (IntAct) [PMID 21423148]; STRADA (IntAct/DIP/BioGRID/HPRD) [PMID 14730349, 14976552, 19513107, 21423148, 26479318, 33961781 and 1 more]; STRADB (IntAct/BioGRID/HPRD) [PMID 14676191, 23414517, 28514442, 32707033, 33961781]; TACO1 (BioGRID) [PMID 26344197]; TIMM13 (IntAct/BioGRID) [PMID 17353931]; TM4SF20 (BioGRID) [PMID 26186194]; TOMM40 (BioGRID) [PMID 26344197]; TRIM67 (BioGRID) [PMID 36215168]; UBE2N (BioGRID) [PMID 26344197]; UBL5 (BioGRID) [PMID 26344197]; VCP (BioGRID) [PMID 23383273]; VHL (IntAct/BioGRID) [PMID 17353931]; VPS26B (BioGRID) [PMID 22939629]; ZBTB2 (BioGRID) [PMID 33961781].
CAB39 is in a complex with STK11 (IntAct/CORUM) [PMID 14681455, 19892943]; STRADA (IntAct/CORUM) [PMID 14681455, 19892943]; STRADB (IntAct) [PMID 14681455, 19892943].